Organism: Homo sapiens
Source: miEAA, NPInter precursor

microRNAs (2):
- hsa-mir-196a-2
- hsa-mir-98

microRNA set: ERGIC1
